Organism: Homo sapiens
Source: DisGeNET, all sources
Class: Finding

Score 0.1 to 0.3 (6):
OPHN1, NECTIN1, PHGDH, PSAT1, MAGEL2, DDX59

Disease: Abnormality of the philtrum
UMLS: C1857045
